SBC-5
Homo sapiens, Harmonizome dataset Sanger Dependency Map Cancer Cell Line Proteomics

Link: https://cellmodelpassports.sanger.ac.uk/passports/SIDM00368
Set type: cell line
Association: gene-cell line associations by differential expression of genes across cell lines
Measurement: protein expression by mass spectrometry

Higher abundance (99):
CHMP2A, TP53BP1, MKI67, HMGCS1, C12orf57, SNX4, PARP14, DPY30, PPP1CC, PCBP1, NOA1, NPM3, LOC101928572, POLR2C, FHL3, APC2, LSM12, VIP, WDR55, UBE3A, CRTC2, UBE2J1, BRD3, CYB5B, ALDH1A2,
SERPINB8, ACOT7, GPKOW, DCLK1, RBBP7, JMY, LINC01254, FIP1L1, ENDOG, DDX41, AAGAB, THOC7, CFAP20, POLR2L, RIF1, GOT1, SNX3, ZNF292, ISYNA1, CCDC73, THOC3, SLC19A1, TUBB2A, PEX14, CNOT8,
ZNF638, COX20, SDAD1, SRD5A3, SATB2, TPT1, CPSF3, MAGEA10, MTND2P3, SLC38A2, PPP1R12A, ANXA1, BAZ1B, EXOSC8, USP37, CEL, ITSN1, OIP5, NRCAM, RDH10, VIS1, NUDCD2, PPAT, RAD54L, DFFA,
SOX2, PARK7, ABI2, POLR2B, RANBP2, PBK, SETD2, ALDH1A1, IKZF3, BAG5, FLYWCH2, NCOA7, MAGEA4, RBM4B, EGLN1, FBXO2, MAP2K4, CPSF2, CSTF2, RNF181, SHTN1, PRMT7, POP7, EXOSC7

Lower abundance (99):
- AACS (acetoacetyl-CoA synthetase)
- ACOT8 (acyl-CoA thioesterase 8)
- ACP6 (acid phosphatase 6, lysophosphatidic)
- AHNAK (AHNAK nucleoprotein)
- AK4 (adenylate kinase 4)
- ALCAM (activated leukocyte cell adhesion molecule)
- ANKS1A (ankyrin repeat and sterile alpha motif domain containing 1A)
- ATF2 (activating transcription factor 2)
- BCAT1 (branched chain amino acid transaminase 1)
- BCL10 (BCL10 immune signaling adaptor)
- BCL2L1 (BCL2 like 1)
- BZW2 (basic leucine zipper and W2 domains 2)
- CBL (Cbl proto-oncogene)
- CCDC90B (coiled-coil domain containing 90B)
- CD109 (CD109 molecule)
- CD300E (CD300e molecule)
- CD44 (CD44 molecule (IN blood group))
- CDC20 (cell division cycle 20)
- CDC42EP4 (CDC42 effector protein 4)
- CLN5 (CLN5 lysosomal BMP synthase)
- COL19A1 (collagen type XIX alpha 1 chain)
- DDB2 (damage specific DNA binding protein 2)
- DHTKD1 (dehydrogenase E1 and transketolase domain containing 1)
- DPF2 (double PHD fingers 2)
- DPP9 (dipeptidyl peptidase 9)
- DTNBP1 (dystrobrevin binding protein 1)
- DUSP11 (dual specificity phosphatase 11)
- EIF2B2 (eukaryotic translation initiation factor 2B subunit beta)
- ELL (elongation factor for RNA polymerase II)
- ERGIC1 (endoplasmic reticulum-golgi intermediate compartment 1)
- FADD (Fas associated via death domain)
- FMNL1 (formin like 1)
- FUOM (fucose mutarotase)
- GLRX5 (glutaredoxin 5)
- HS2ST1 (heparan sulfate 2-O-sulfotransferase 1)
- IMPACT (impact RWD domain protein)
- KHDRBS3 (KH RNA binding domain containing, signal transduction associated 3)
- LOC105369582
- LSM5 (LSM5 homolog, U6 small nuclear RNA and mRNA degradation associated)
- MANBAL (mannosidase beta like)
- MARCKS (myristoylated alanine rich protein kinase C substrate)
- MAX (MYC associated transcriptional regulator X)
- MEN1 (menin 1)
- MMP15 (matrix metallopeptidase 15)
- MPC2 (mitochondrial pyruvate carrier 2)
- MRPL17 (mitochondrial ribosomal protein L17)
- MRPL18 (mitochondrial ribosomal protein L18)
- MRPL19 (mitochondrial ribosomal protein L19)
- MRPL23 (mitochondrial ribosomal protein L23)
- MRPL34 (mitochondrial ribosomal protein L34)
- MRPL39 (mitochondrial ribosomal protein L39)
- MRPL41 (mitochondrial ribosomal protein L41)
- MRPL43 (mitochondrial ribosomal protein L43)
- MRPL44 (mitochondrial ribosomal protein L44)
- MRPL49 (mitochondrial ribosomal protein L49)
- MRPL54 (mitochondrial ribosomal protein L54)
- MRPS27 (mitochondrial ribosomal protein S27)
- MRPS33 (mitochondrial ribosomal protein S33)
- NAPA (NSF attachment protein alpha)
- NDUFV3 (NADH:ubiquinone oxidoreductase subunit V3)
- NLRP1 (NLR family pyrin domain containing 1)
- NPC2 (NPC intracellular cholesterol transporter 2)
- NR4A2 (nuclear receptor subfamily 4 group A member 2)
- NSUN4 (NOP2/Sun RNA methyltransferase 4)
- NTPCR (nucleoside-triphosphatase, cancer-related)
- OSBPL3 (oxysterol binding protein like 3)
- PACSIN3 (protein kinase C and casein kinase substrate in neurons 3)
- PALLD (palladin, cytoskeletal associated protein)
- PDIA5 (protein disulfide isomerase family A member 5)
- PIGR (polymeric immunoglobulin receptor)
- PIK3C3 (phosphatidylinositol 3-kinase catalytic subunit type 3)
- PNKD (PNKD metallo-beta-lactamase domain containing)
- POLB (DNA polymerase beta)
- POM121C (POM121 transmembrane nucleoporin C)
- PPP1R12C (protein phosphatase 1 regulatory subunit 12C)
- PRPF38B (pre-mRNA processing factor 38B)
- PTPN7 (protein tyrosine phosphatase non-receptor type 7)
- PUS1 (pseudouridine synthase 1)
- RAB1B (RAB1B, member RAS oncogene family)
- RPAP2 (RNA polymerase II associated protein 2)
- SEC62 (SEC62 preprotein translocation factor)
- SERPINA10 (serpin family A member 10)
- SETD3 (SET domain containing 3, actin N3(tau)-histidine methyltransferase)
- SLC38A1 (solute carrier family 38 member 1)
- SMARCA4 (SWI/SNF related BAF chromatin remodeling complex subunit ATPase 4)
- SNX17 (sorting nexin 17)
- SP4 (Sp4 transcription factor)
- SUGP1 (SURP and G-patch domain containing 1)
- TECR (trans-2,3-enoyl-CoA reductase)
- TGFB1 (transforming growth factor beta 1)
- TIMM22 (translocase of inner mitochondrial membrane 22)
- TMEM87A (transmembrane protein 87A)
- TRBV7-6 (T cell receptor beta variable 7-6)
- TRIM32 (tripartite motif containing 32)
- TRMT6 (tRNA methyltransferase 6 non-catalytic subunit)
- TTC19 (tetratricopeptide repeat domain 19)
- UBE2L6 (ubiquitin conjugating enzyme E2 L6)
- UTP23 (UTP23 small subunit processome component)
- XTBD1 (XRN2 binding domain containing 1)
